Organism: Caenorhabditis elegans
Source: Alliance of Genome Resources curated wild-type expression (part 4 of 5)
Further genes annotated only to more specific terms: 651

Genes expressed here, continued:
- srx-102: (Nematoda Life Stage, in situ reporter) PMID:29293491; (Nematoda Life Stage, in situ reporter) PMID:15338614
- gipc-2: (Nematoda Life Stage, in situ reporter) PMID:15338614
- aman-1 (Alpha-mannosidase): (Nematoda Life Stage, in situ reporter) PMID:15338614
- tax-4 (Cyclic nucleotide-gated channel): (Nematoda Life Stage, in situ reporter) PMID:15338614
- lgc-47: (postembryonic Ce, in situ reporter) PMID:22901814
- cex-1: (Nematoda Life Stage, in situ reporter) PMID:15338614; (Nematoda Life Stage, in situ reporter) PMID:16480708
- nhr-84 (Nuclear Hormone Receptor family): (adult Ce, in situ reporter) PMID:22901814
- che-2 (WD_REPEATS_REGION domain-containing protein): (Nematoda Life Stage, in situ reporter) PMID:22683808
- bbln-1 (Bublin coiled-coil protein): (adult Ce, in situ reporter) PMID:20226563
- let-19 (Mediator of RNA polymerase II transcription subunit 13): (Nematoda Life Stage, in situ reporter) PMID:15338614
- did-2: (Nematoda Life Stage, in situ reporter) PMID:16049479; (Nematoda Life Stage, in situ reporter) PMID:15338614
- F37H8.5: (Nematoda Life Stage, in situ reporter) PMID:15338614; (Nematoda Life Stage, in situ reporter) PMID:21611156
- acr-12: (Nematoda Life Stage, in situ reporter) PMID:15990870
- lgc-37: (Nematoda Life Stage, in situ reporter) PMID:22087002
- ceh-27: (L1 larva Ce, in situ reporter) PMID:22901814; (L3 larva Ce, in situ reporter) PMID:22901814; 4 more
- depd-5: (Nematoda Life Stage, in situ reporter) PMID:15338614
- emb-5: (Nematoda Life Stage, in situ reporter) PMID:15338614
- ttx-7: (Nematoda Life Stage, in situ reporter) PMID:17158747; (Nematoda Life Stage, in situ reporter) PMID:16480708
- rab-30 (Ras-related protein Rab-30): (Nematoda Life Stage, in situ reporter) PMID:15338614
- svh-5: (Nematoda Life Stage, in situ reporter) PMID:15338614
- che-7 (Innexin): (Nematoda Life Stage, in situ reporter) PMID:12064609
- haly-1: (Nematoda Life Stage, in situ reporter) PMID:15338614
- somi-1: (Nematoda Life Stage, in situ reporter) PMID:21979920; (Nematoda Life Stage, immunohistochemistry) PMID:21979920
- dhhc-10: (Nematoda Life Stage, in situ reporter) PMID:17244357
- R02E12.4: (Nematoda Life Stage, in situ reporter) PMID:15338614
- mir-71 (ncRNA): (Nematoda Life Stage, in situ reporter) PMID:18981266
- Y47G6A.7: (Nematoda Life Stage, in situ reporter) PMID:15338614
- lin-4: (Nematoda Life Stage, in situ reporter) PMID:22692424; (Nematoda Life Stage, in situ reporter) PMID:18981266
- ins-11: (Nematoda Life Stage, in situ reporter) PMID:23539137
- dss-1: (Nematoda Life Stage, in situ reporter) PMID:18471277
- srz-28: (Nematoda Life Stage, in situ reporter) PMID:15338614
- myrf-1: (Nematoda Life Stage, in situ reporter) PMID:21989027; (Nematoda Life Stage, in situ reporter) PMID:15338614
- hsp-16.41: (Nematoda Life Stage, in situ reporter) PMID:1550963
- taf-5: (Nematoda Life Stage, in situ reporter) PMID:15338614
- C56G2.4: (Nematoda Life Stage, in situ reporter) PMID:15338614
- rrf-3: (Nematoda Life Stage, in situ reporter) PMID:15338614
- his-71 (Histone H3.3 type 1): (Nematoda Life Stage, in situ reporter) PMID:15338614
- bug-1: (Nematoda Life Stage, in situ reporter) PMID:15338614
- pqn-92: (Nematoda Life Stage, in situ reporter) PMID:11997343
- srab-13: (Nematoda Life Stage, in situ reporter) PMID:15338614
- cash-1: (Nematoda Life Stage, in situ reporter) PMID:15338614
- egl-15: (Nematoda Life Stage, immunohistochemistry) PMID:15115754
- lmbr-1: (Nematoda Life Stage, in situ reporter) PMID:15338614
- srsx-9: (Nematoda Life Stage, in situ reporter) PMID:15338614; (Nematoda Life Stage, in situ reporter) PMID:29293491
- unc-36: (Nematoda Life Stage, in situ reporter) PMID:15338614; (Nematoda Life Stage, in situ reporter) PMID:25214488
- K06H7.8: (Nematoda Life Stage, in situ reporter) PMID:15338614
- dct-13: (Nematoda Life Stage, in situ reporter) PMID:17244357
- pxn-1: (Nematoda Life Stage, in situ reporter) PMID:25475546
- snr-5: (Nematoda Life Stage, in situ reporter) PMID:15338614
- del-9: (Nematoda Life Stage, in situ reporter) PMID:36342909
- vps-37: (Nematoda Life Stage, in situ reporter) PMID:15338614
- twf-2: (Nematoda Life Stage, in situ reporter) PMID:15338614
- dpl-1: (L1 larva Ce, in situ reporter) PMID:22901814; (L4 larva Ce, in situ reporter) PMID:22901814
- mir-42: (Nematoda Life Stage, in situ reporter) PMID:18981266
- srab-24: (Nematoda Life Stage, in situ reporter) PMID:15338614
- baz-2: (Nematoda Life Stage, in situ reporter); (Nematoda Life Stage, in situ reporter) PMID:10850666
- Y48G10A.1 (S-formylglutathione hydrolase): (Nematoda Life Stage, in situ reporter) PMID:15338614
- ant-1.4: (Nematoda Life Stage, in situ reporter) PMID:15338614
- sre-16: (Nematoda Life Stage, in situ reporter) PMID:15338614
- cwn-2: (larva Ce, in situ reporter) PMID:29962933; (adult Ce, in situ reporter) PMID:29962933; 1 more
- mrp-2 (ABC-type glutathione-S-conjugate transporter): (Nematoda Life Stage, in situ reporter) PMID:15338614
- rhr-2: (adult Ce, in situ reporter) PMID:26872996; (larva Ce, in situ reporter) PMID:26872996
- odr-2: (Nematoda Life Stage, in situ reporter) PMID:16466809
- F08B12.10: (Nematoda Life Stage, in situ reporter) PMID:24098140
- aakg-3: (Nematoda Life Stage, in situ reporter) PMID:17848203
- prk-1: (Nematoda Life Stage, in situ reporter) PMID:15338614
- arl-1: (Nematoda Life Stage, in situ reporter) PMID:15576487; (Nematoda Life Stage, in situ reporter) PMID:15338614
- tbx-38: (Nematoda Life Stage, in situ reporter) PMID:17244357
- pxf-1: (Nematoda Life Stage, in situ reporter) PMID:15525675
- unc-50: (Nematoda Life Stage, in situ reporter) PMID:17853888
- atg-2: (Nematoda Life Stage, in situ reporter) PMID:15338614
- unc-116: (Nematoda Life Stage, in situ reporter) PMID:15338614
- cog-1 (Homeobox domain-containing protein): (Nematoda Life Stage, in situ reporter) PMID:19189954
- eif-2gamma: (Nematoda Life Stage, in situ reporter) PMID:15338614
- C27C12.4 (UNC93-like protein MFSD11): (Nematoda Life Stage, in situ reporter) PMID:15338614
- srh-28: (Nematoda Life Stage, in situ reporter) PMID:15338614
- nphp-4: (Nematoda Life Stage, in situ reporter) PMID:22683808
- unc-57: (Nematoda Life Stage, in situ reporter) PMID:15338614
- hid-1: (Nematoda Life Stage, in situ reporter) PMID:14504222
- sra-7 (Serpentine receptor class alpha-7): (Nematoda Life Stage, in situ reporter) PMID:15338614
- nhr-237: (adult hermaphrodite Ce, in situ reporter) PMID:22901814; (L3 larva Ce, in situ reporter) PMID:22901814
- srab-9: (Nematoda Life Stage, in situ reporter) PMID:29293491; (Nematoda Life Stage, in situ reporter) PMID:15338614
- nemp-1: (Nematoda Life Stage, in situ reporter) PMID:24098140
- ins-20: (Nematoda Life Stage, in situ reporter) PMID:23539137
- twk-40: (Nematoda Life Stage, in situ reporter) PMID:35482723
- npr-5: (Nematoda Life Stage, in situ reporter) PMID:35239681
- nlp-7: (Nematoda Life Stage, in situ reporter) PMID:11717458; (Nematoda Life Stage, in situ reporter) PMID:28384151; 1 more
- scav-3: (Nematoda Life Stage, in situ reporter) PMID:15338614
- srg-8: (Nematoda Life Stage, in situ reporter) PMID:15338614
- nipi-3: (Nematoda Life Stage, in situ reporter) PMID:18394898; (Nematoda Life Stage, in situ reporter) PMID:15338614
- srsx-29: (Nematoda Life Stage, in situ reporter) PMID:15338614
- glb-11: (Nematoda Life Stage, in situ reporter) PMID:18844991
- F09G2.8: (Nematoda Life Stage, in situ reporter) PMID:15338614
- sptf-3: (Nematoda Life Stage, in situ reporter) PMID:17244357; (Nematoda Life Stage, in situ reporter) PMID:16777607
- xpo-3: (Nematoda Life Stage, in situ reporter) PMID:15338614
- unc-87: (Nematoda Life Stage, in situ reporter) PMID:25717181
- lin-36: (Nematoda Life Stage, in situ reporter) PMID:10393123
- W01A11.1: (Nematoda Life Stage, in situ reporter) PMID:15338614
- dys-1: (Nematoda Life Stage, in situ reporter) PMID:15338614
- ccdc-47: (Nematoda Life Stage, in situ reporter) PMID:15338614
- lin-40 (DIOX_N domain-containing protein;ELM2 domain-containing protein): (Nematoda Life Stage, in situ reporter) PMID:15338614
- srxa-15: (Nematoda Life Stage, in situ reporter) PMID:15338614
- uggt-1 (UDP-Glucose Glycoprotein glucosylTransferase): (Nematoda Life Stage, in situ reporter) PMID:18458060; (Nematoda Life Stage, in situ reporter) PMID:15338614
- ins-18 (INSulin related): (Nematoda Life Stage, in situ reporter) PMID:23539137; (Nematoda Life Stage, in situ reporter) PMID:22683638; 2 more
- nlp-9: (Nematoda Life Stage, in situ reporter) PMID:11717458; (Nematoda Life Stage, in situ reporter) PMID:17612406; 1 more
- cwc-15: (Nematoda Life Stage, in situ reporter) PMID:21611156; (Nematoda Life Stage, in situ reporter) PMID:15338614
- ppk-2: (Nematoda Life Stage, in situ reporter) PMID:15338614
- nlp-8: (Nematoda Life Stage, in situ reporter) PMID:11717458; (Nematoda Life Stage, in situ reporter) PMID:27546573; 1 more
- tmed-10: (Nematoda Life Stage, in situ reporter) PMID:15338614
- zyx-1: (Nematoda Life Stage, in situ reporter) PMID:15338614
- ins-38: (Nematoda Life Stage, in situ reporter) PMID:23539137
- dpy-18: (Nematoda Life Stage, in situ reporter) PMID:10880476
- acdh-3: (Nematoda Life Stage, in situ reporter) PMID:15338614
- ceh-37: (Nematoda Life Stage, in situ reporter) PMID:17244357
- lat-1: (Nematoda Life Stage, in situ reporter) PMID:15338614; (Nematoda Life Stage, in situ reporter) PMID:15296755
- lin-45: (Nematoda Life Stage, in situ reporter)
- F49H12.4: (Nematoda Life Stage, in situ reporter) PMID:18284693
- rbm-26: (Nematoda Life Stage, in situ reporter) PMID:15338614
- acr-15: (Nematoda Life Stage, in situ reporter) PMID:17081982; (Nematoda Life Stage, in situ reporter) PMID:17612406
- mlc-5: (Nematoda Life Stage, in situ reporter) PMID:15338614
- sra-4: (Nematoda Life Stage, in situ reporter) PMID:15338614
- pgph-2: (Nematoda Life Stage, in situ reporter) PMID:15338614
- rgs-5: (Nematoda Life Stage, in situ reporter) PMID:15338614
- glc-3: (Nematoda Life Stage, in situ reporter) PMID:33428618; (Nematoda Life Stage, in situ reporter) PMID:15338614; 1 more
- daf-9: (Nematoda Life Stage, in situ reporter) PMID:11740945
- mfsd-6: (Nematoda Life Stage, in situ reporter) PMID:15338614
- scd-2: (Nematoda Life Stage, in situ reporter) PMID:15338614
- pcm-1: (Nematoda Life Stage, in situ reporter) PMID:18977240
- tba-1: (Nematoda Life Stage, expression assay) PMID:27654945
- ldh-1: (Nematoda Life Stage, in situ reporter) PMID:15338614
- fshr-1: (Nematoda Life Stage, in situ reporter) PMID:37409228; (Nematoda Life Stage, RNA in situ) PMID:17276913
- vrk-1: (Nematoda Life Stage, in situ reporter) PMID:15338614
- irk-1: (Nematoda Life Stage, in situ reporter) PMID:22281198; (Nematoda Life Stage, in situ reporter) PMID:23152612
- ppm-1.A: (Nematoda Life Stage, in situ reporter) PMID:15338614
- C01H6.4: (Nematoda Life Stage, in situ reporter) PMID:15338614
- pap-1: (Nematoda Life Stage, in situ reporter) PMID:15338614
- let-754: (Nematoda Life Stage, in situ reporter) PMID:15338614
- rbc-1: (Nematoda Life Stage, in situ reporter) PMID:16480708
- bcat-1 (Branched-chain-amino-acid aminotransferase, cytosolic): (Nematoda Life Stage, in situ reporter) PMID:15338614; (Nematoda Life Stage, in situ reporter) PMID:21611156
- ceh-22: (Nematoda Life Stage, in situ reporter) PMID:16461282
- srg-33: (Nematoda Life Stage, in situ reporter) PMID:15338614
- nlr-1: (Nematoda Life Stage, in situ reporter) PMID:15338614
- nhr-23: (Nematoda Life Stage, in situ reporter) PMID:23586691
- nlp-21: (Nematoda Life Stage, in situ reporter) PMID:11717458; (Nematoda Life Stage, in situ reporter) PMID:17612406
- ZK792.4: (Nematoda Life Stage, in situ reporter) PMID:15338614
- srv-1: (Nematoda Life Stage, in situ reporter) PMID:15338614
- mir-76: (Nematoda Life Stage, in situ reporter) PMID:18981266
- gbas-1: (Nematoda Life Stage, in situ reporter) PMID:18629017; (Nematoda Life Stage, in situ reporter) PMID:26659249
- gab-1: (Nematoda Life Stage, in situ reporter) PMID:22087002
- ceh-23: (Nematoda Life Stage, in situ reporter) PMID:15338614
- rpl-23: (Nematoda Life Stage, in situ reporter) PMID:15338614
- gid-1: (Nematoda Life Stage, in situ reporter) PMID:15338614
- fasn-1: (Nematoda Life Stage, in situ reporter) PMID:21178429
- grl-4: (Nematoda Life Stage, in situ reporter) PMID:15338614
- glc-4: (Nematoda Life Stage, in situ reporter) PMID:15338614; (Nematoda Life Stage, in situ reporter) PMID:33428618
- cec-1: (L1 larva Ce, in situ reporter) PMID:22901814; (adult Ce, in situ reporter) PMID:22901814
- ndua-5: (Nematoda Life Stage, in situ reporter) PMID:15338614
- tpst-1: (Nematoda Life Stage, in situ reporter) PMID:15620690
- goa-1: (Nematoda Life Stage, in situ reporter) PMID:7886455
- sri-19: (Nematoda Life Stage, in situ reporter) PMID:17848203
- pals-26: (Nematoda Life Stage, in situ reporter) PMID:15338614
- ZK652.8: (Nematoda Life Stage, in situ reporter) PMID:15338614
- F34H10.4: (Nematoda Life Stage, in situ reporter) PMID:15338614
- hsp-16.2: (Nematoda Life Stage, in situ reporter) PMID:1550963
- sri-33: (Nematoda Life Stage, in situ reporter) PMID:15338614
- gar-1: (Nematoda Life Stage, in situ reporter) PMID:11032868
- pacs-1: (Nematoda Life Stage, in situ reporter) PMID:16049479
- ins-16: (Nematoda Life Stage, in situ reporter) PMID:23539137
- tth-1: (Nematoda Life Stage, in situ reporter) PMID:15338614
- del-3: (Nematoda Life Stage, in situ reporter) PMID:30580965
- unc-68: (Nematoda Life Stage, in situ reporter) PMID:9730981
- cids-1 (CID domain-containing protein 1): (Nematoda Life Stage, in situ reporter) PMID:15338614
- odr-8: (Nematoda Life Stage, in situ reporter) PMID:15338614; (Nematoda Life Stage, in situ reporter) PMID:23449979
- pdl-1: (Nematoda Life Stage, in situ reporter) PMID:15338614; (Nematoda Life Stage, in situ reporter) PMID:25505325
- pssy-1: (Nematoda Life Stage, in situ reporter) PMID:15338614
- vps-36: (Nematoda Life Stage, in situ reporter) PMID:15338614
- nefr-1 (Protein kinase domain-containing protein): (Nematoda Life Stage, in situ reporter) PMID:31622527
- R04F11.5: (Nematoda Life Stage, in situ reporter) PMID:21611156; (Nematoda Life Stage, in situ reporter) PMID:15338614
- best-24: (Nematoda Life Stage, in situ reporter) PMID:15338614
- nhr-185: (Nematoda Life Stage, in situ reporter) PMID:15338614
- srh-128: (Nematoda Life Stage, in situ reporter) PMID:15338614
- grl-1: (Nematoda Life Stage, in situ reporter) PMID:15338614
- oct-1: (Nematoda Life Stage, in situ reporter) PMID:15338614
- fat-3: (Nematoda Life Stage, in situ reporter) PMID:12618397
- lmtr-2: (Nematoda Life Stage, in situ reporter) PMID:15338614
- ina-1: (L4 larva Ce, in situ reporter) PMID:31461926; (L1 larva Ce, in situ reporter) PMID:31461926
- oga-1: (Nematoda Life Stage, in situ reporter) PMID:15338614
- oig-2 (Ig-like domain-containing protein): (Nematoda Life Stage, in situ reporter) PMID:21611156; (Nematoda Life Stage, in situ reporter) PMID:16458514
- mstr-1: (Nematoda Life Stage, in situ reporter) PMID:15338614
- nas-30: (Nematoda Life Stage, in situ reporter) PMID:15338614
- amt-3: (Nematoda Life Stage, in situ reporter) PMID:15338614
- ctsa-1.1: (Nematoda Life Stage, in situ reporter) PMID:15338614
- sta-1: (Nematoda Life Stage, immunohistochemistry) PMID:16401427; (Nematoda Life Stage, in situ reporter) PMID:17244357
- rsp-1: (Nematoda Life Stage, in situ reporter) PMID:15338614
- K06H6.2 (Methyltransferase FkbM domain-containing protein): (Nematoda Life Stage, in situ reporter) PMID:19875417
- oma-1: (Nematoda Life Stage, in situ reporter) PMID:17244357
- seb-3: (Nematoda Life Stage, in situ reporter) PMID:22853648
- mks-6: (Nematoda Life Stage, in situ reporter) PMID:15338614
- ddx-23: (Nematoda Life Stage, in situ reporter) PMID:26601717
- sir-2.4: (L4 larva Ce, in situ reporter) PMID:23028355; (adult Ce, in situ reporter) PMID:23028355
- K09A9.6: (Nematoda Life Stage, in situ reporter) PMID:17848203; (Nematoda Life Stage, in situ reporter) PMID:15338614
- F35D11.3: (Nematoda Life Stage, in situ reporter) PMID:15338614
- pad-1 (Protein pad-1): (Nematoda Life Stage, in situ reporter) PMID:15338614
- elt-1: (L2 larva Ce, in situ reporter) PMID:22901814
- tag-180: (Nematoda Life Stage, in situ reporter) PMID:16838374
- crml-1: (Nematoda Life Stage, in situ reporter) PMID:21611156
- C17H11.6: (Nematoda Life Stage, in situ reporter) PMID:15338614
- atx-3: (Nematoda Life Stage, in situ reporter) PMID:17234717
- lsy-6: (Nematoda Life Stage, in situ reporter) PMID:14685240
- glb-10: (Nematoda Life Stage, in situ reporter) PMID:16049479; (Nematoda Life Stage, in situ reporter) PMID:18844991
- scd-1 (Suppressor of Constitutive Dauer formation): (Nematoda Life Stage, in situ reporter) PMID:15338614
- igcm-2: (Nematoda Life Stage, in situ reporter) PMID:19341471
- gpx-6: (Nematoda Life Stage, in situ reporter) PMID:15338614
- eor-1: (Nematoda Life Stage, in situ reporter) PMID:15355793; (Nematoda Life Stage, in situ reporter) PMID:21177963; 1 more
- moe-3: (Nematoda Life Stage, in situ reporter) PMID:17244357
- syx-5: (Nematoda Life Stage, in situ reporter) PMID:15338614
- nhl-2: (Nematoda Life Stage, in situ reporter) PMID:15338614
- arl-6: (Nematoda Life Stage, in situ reporter) PMID:15338614
- K08D8.5: (Nematoda Life Stage, in situ reporter) PMID:17526726
- nlp-13: (Nematoda Life Stage, in situ reporter) PMID:11717458; (Nematoda Life Stage, in situ reporter) PMID:10676452
- R144.11: (Nematoda Life Stage, in situ reporter) PMID:15338614
- unc-129: (Nematoda Life Stage, in situ reporter) PMID:15338614
- fkb-6: (Nematoda Life Stage, in situ reporter) PMID:15338614
- vab-1: (Nematoda Life Stage, in situ reporter) PMID:10619431; (Nematoda Life Stage, immunohistochemistry) PMID:19853560
- age-1: (Nematoda Life Stage, in situ reporter) PMID:15338614
- hyl-1: (Nematoda Life Stage, in situ reporter) PMID:15338614
- egl-46: (Nematoda Life Stage, in situ reporter) PMID:11274062; (Nematoda Life Stage, in situ reporter) PMID:25395666
- mec-12: (Nematoda Life Stage, in situ reporter) PMID:17612406; (Nematoda Life Stage, in situ reporter) PMID:15338614
- nlp-19: (Nematoda Life Stage, in situ reporter) PMID:11717458
- kqt-1: (Nematoda Life Stage, in situ reporter) PMID:15797864
- unc-80: (Nematoda Life Stage, in situ reporter) PMID:35482723
- mpk-1: (Nematoda Life Stage, in situ reporter) PMID:15338614
- ceh-24: (Nematoda Life Stage, in situ reporter) PMID:9425137; (Nematoda Life Stage, RNA in situ) PMID:9425137; 2 more
- let-756: (Nematoda Life Stage, in situ reporter) PMID:15338614
- rict-1: (Nematoda Life Stage, in situ reporter) PMID:19240135
- fkh-8: (Nematoda Life Stage, in situ reporter) PMID:12568714
- crh-1: (Nematoda Life Stage, in situ reporter) PMID:27720609
- adss-1: (Nematoda Life Stage, in situ reporter) PMID:15338614
- usp-39: (Nematoda Life Stage, in situ reporter) PMID:15338614
- sra-23: (Nematoda Life Stage, in situ reporter) PMID:15338614
- tpra-1: (Nematoda Life Stage, in situ reporter) PMID:16480708
- unc-2: (Nematoda Life Stage, in situ reporter) PMID:15338614
- sre-23: (Nematoda Life Stage, in situ reporter) PMID:15338614
- T10F2.2: (Nematoda Life Stage, in situ reporter) PMID:15338614
- wht-2: (Nematoda Life Stage, in situ reporter) PMID:15338614; (adult Ce, in situ reporter) PMID:31848222
- vha-15: (Nematoda Life Stage, in situ reporter) PMID:15338614
- sams-3: (Nematoda Life Stage, in situ reporter) PMID:15338614
- ztf-31: (Nematoda Life Stage, in situ reporter) PMID:17244357
- rsp-8: (Nematoda Life Stage, in situ reporter) PMID:15338614
- ZC506.1: (Nematoda Life Stage, in situ reporter) PMID:15338614
- nlg-1: (L3 larva Ce, in situ reporter) PMID:25726726; (L4 larva Ce, in situ reporter) PMID:25726726; 7 more
- sdhd-1: (Nematoda Life Stage, in situ reporter) PMID:15338614
- nhr-54: (Nematoda Life Stage, in situ reporter) PMID:17244357
- daf-4: (Nematoda Life Stage, in situ reporter) PMID:9334330
- nhr-44: (Nematoda Life Stage, in situ reporter) PMID:22683808; (Nematoda Life Stage, in situ reporter) PMID:17244357
- sup-10: (Nematoda Life Stage, in situ reporter) PMID:24586202
- F58B3.4: (Nematoda Life Stage, in situ reporter) PMID:15338614
- egl-20 (Protein Wnt): (L1 larva Ce, in situ reporter) PMID:30106379
- ins-1: (Nematoda Life Stage, in situ reporter) PMID:17079685; (Nematoda Life Stage, in situ reporter) PMID:23539137; 1 more
- str-253: (Nematoda Life Stage, in situ reporter) PMID:29293491
- tbb-1: (Nematoda Life Stage, expression assay) PMID:27654945
- tmed-4: (Nematoda Life Stage, in situ reporter) PMID:15338614
- rgs-2: (Nematoda Life Stage, in situ reporter) PMID:10950865
- slo-2: (Nematoda Life Stage, in situ reporter) PMID:15338614
- mir-236: (Nematoda Life Stage, in situ reporter) PMID:18981266
- rsp-3: (Nematoda Life Stage, in situ reporter) PMID:15338614
- R05G6.1 (Phospholipid scramblase): (Nematoda Life Stage, in situ reporter) PMID:15338614
- ceh-53: (Nematoda Life Stage, in situ reporter) PMID:15338614
- F28F5.6: (Nematoda Life Stage, in situ reporter) PMID:15338614
- twk-7: (Nematoda Life Stage, in situ reporter) PMID:27535928
- F38A1.8: (Nematoda Life Stage, in situ reporter) PMID:15338614
- eif-2Bepsilon: (Nematoda Life Stage, in situ reporter) PMID:15338614
- raga-1: (adult Ce, in situ reporter) PMID:20523893
- rab-37: (Nematoda Life Stage, in situ reporter) PMID:18284693
- flp-1 (SQPNFLRF-amide): (Nematoda Life Stage, in situ reporter) PMID:9733518
- gei-3: (Nematoda Life Stage, in situ reporter) PMID:17244357
- ttm-5: (Nematoda Life Stage, in situ reporter) PMID:15338614
- stdh-1: (Nematoda Life Stage, in situ reporter) PMID:15338614
- rheb-1: (all stages Ce, in situ reporter) PMID:29515755
- mlc-3: (Nematoda Life Stage, in situ reporter) PMID:21611156
- pals-17 (Protein containing ALS2cr12 (ALS2CR12) signature): (L4 larva Ce, in situ reporter) PMID:37463170
- srj-44: (Nematoda Life Stage, in situ reporter) PMID:29293491
- tent-5 (polynucleotide adenylyltransferase): (Nematoda Life Stage, in situ reporter) PMID:15338614
- srab-10: (Nematoda Life Stage, in situ reporter) PMID:29293491; (Nematoda Life Stage, in situ reporter) PMID:15338614
- glna-2: (Nematoda Life Stage, in situ reporter) PMID:24243022
- flp-11: (Nematoda Life Stage, in situ reporter) PMID:28384151
- hst-3.1: (Nematoda Life Stage, in situ reporter) PMID:23451335
- glb-20: (Nematoda Life Stage, in situ reporter) PMID:18844991
- rege-1: (Nematoda Life Stage, in situ reporter) PMID:15338614
- tmem-120: (Nematoda Life Stage, in situ reporter) PMID:15338614
- cyk-4: (Nematoda Life Stage, in situ reporter) PMID:15338614
- eat-6: (Nematoda Life Stage, in situ reporter) PMID:20442779
- swan-2: (Nematoda Life Stage, in situ reporter) PMID:15338614
- nhr-46: (Nematoda Life Stage, in situ reporter) PMID:23586691
- daf-38 (G-protein coupled receptor daf-38): (Nematoda Life Stage, in situ reporter) PMID:22665789
- ift-20: (Nematoda Life Stage, in situ reporter) PMID:15338614; (Nematoda Life Stage, in situ reporter) PMID:22683808
- T04C9.1: (Nematoda Life Stage, in situ reporter) PMID:15338614
- alh-7: (Nematoda Life Stage, in situ reporter) PMID:15338614
- npp-11: (Nematoda Life Stage, in situ reporter) PMID:15338614
- lpin-1: (Nematoda Life Stage, in situ reporter) PMID:19494126
- mir-228: (Nematoda Life Stage, in situ reporter) PMID:18981266
- egl-43: (Nematoda Life Stage, in situ reporter) PMID:17573066
- rnf-145: (Nematoda Life Stage, in situ reporter) PMID:15338614
- trx-1: (Nematoda Life Stage, in situ reporter) PMID:16324156
- B0285.3: (Nematoda Life Stage, in situ reporter) PMID:15338614
- rhgf-2: (Nematoda Life Stage, in situ reporter) PMID:15338614; (Nematoda Life Stage, in situ reporter) PMID:22363657
- srt-28 (G protein-coupled receptor;Serpentine Receptor, class T): (Nematoda Life Stage, in situ reporter) PMID:15338614
- cdr-2 (CaDmium Responsive): (Nematoda Life Stage, in situ reporter) PMID:15338614
- hsp-16.1: (Nematoda Life Stage, in situ reporter) PMID:1550963
- ldp-1: (Nematoda Life Stage, in situ reporter) PMID:15338614
- xbx-6 (Protein lifeguard 1-like): (Nematoda Life Stage, in situ reporter) PMID:15338614
- flp-7: (Nematoda Life Stage, in situ reporter) PMID:28128367
- sre-22: (Nematoda Life Stage, in situ reporter) PMID:15338614; (Nematoda Life Stage, in situ reporter) PMID:29293491
- ccpp-6: (Nematoda Life Stage, in situ reporter) PMID:15338614
- attf-6 (AT hook Transcription Factor family): (Nematoda Life Stage, in situ reporter) PMID:17244357
- tdp-1: (Nematoda Life Stage, in situ reporter) PMID:22792076
- hpo-11: (Nematoda Life Stage, in situ reporter) PMID:15338614
- lin-8: (Nematoda Life Stage, immunohistochemistry) PMID:16020796
- ceh-16: (Nematoda Life Stage, in situ reporter) PMID:16458514; (Nematoda Life Stage, in situ reporter) PMID:15338614
- mir-249: (Nematoda Life Stage, in situ reporter) PMID:19235721
- aha-1: (L4 larva Ce, in situ reporter) PMID:22901814; (L3 larva Ce, in situ reporter) PMID:22901814; 1 more
- srz-103: (Nematoda Life Stage, in situ reporter) PMID:15338614
- nlp-27: (Nematoda Life Stage, in situ reporter) PMID:11717458
- hsf-1: (Nematoda Life Stage, in situ reporter) PMID:22265419
- set-4: (Nematoda Life Stage, in situ reporter) PMID:28209779
- glb-9: (Nematoda Life Stage, in situ reporter) PMID:18844991
- srxa-7: (Nematoda Life Stage, in situ reporter) PMID:15338614
- W05H12.1: (Nematoda Life Stage, in situ reporter) PMID:17244357
- kin-5: (Nematoda Life Stage, in situ reporter) PMID:15338614
- F49C12.11: (Nematoda Life Stage, in situ reporter) PMID:15338614
- tyra-2: (Nematoda Life Stage, in situ reporter) PMID:14568548
- plrg-1 (Pleiotropic regulator 1): (Nematoda Life Stage, in situ reporter) PMID:15338614
- sri-24: (Nematoda Life Stage, in situ reporter) PMID:15338614; (Nematoda Life Stage, in situ reporter) PMID:29293491
- phdh-1: (Nematoda Life Stage, in situ reporter) PMID:15338614
- elt-2: (L2 larva Ce, in situ reporter) PMID:22901814
- let-23: (Nematoda Life Stage, immunohistochemistry) PMID:17891142
- mks-1: (Nematoda Life Stage, in situ reporter) PMID:22683808
- ugt-8: (Nematoda Life Stage, in situ reporter) PMID:15338614
- dyf-7: (Nematoda Life Stage, in situ reporter) PMID:15338614
- mig-1: (Nematoda Life Stage, in situ reporter) PMID:17612406
- M03E7.1 (Major sperm protein): (Nematoda Life Stage, in situ reporter) PMID:15338614
- mir-234: (Nematoda Life Stage, in situ reporter) PMID:18981266
- mex-5: (Nematoda Life Stage, in situ reporter) PMID:17244357
- ceh-81 (Homeobox domain-containing protein): (Nematoda Life Stage, in situ reporter) PMID:15338614; (Nematoda Life Stage, in situ reporter) PMID:17244357
- gsa-1 (Guanine nucleotide-binding protein G(s) subunit alpha): (Nematoda Life Stage, in situ reporter) PMID:9203577
- kin-18: (Nematoda Life Stage, in situ reporter) PMID:15338614
- C39F7.1: (Nematoda Life Stage, in situ reporter) PMID:15338614
- odr-3: (Nematoda Life Stage, in situ reporter) PMID:15338614
- C16C10.1: (Nematoda Life Stage, in situ reporter) PMID:15338614
- rpl-34 (Large ribosomal subunit protein eL34): (Nematoda Life Stage, in situ reporter) PMID:15338614
- ppfr-1 (Serine/threonine-protein phosphatase 4 regulatory subunit 1): (Nematoda Life Stage, in situ reporter) PMID:20226079
- ddl-1: (Nematoda Life Stage, in situ reporter) PMID:22265419
- glb-33: (Nematoda Life Stage, in situ reporter) PMID:18844991; (Nematoda Life Stage, in situ reporter) PMID:25666609
- sra-6: (Nematoda Life Stage, in situ reporter) PMID:15338614
- Y38E10A.2: (Nematoda Life Stage, in situ reporter) PMID:15338614
- cng-1: (Nematoda Life Stage, in situ reporter) PMID:21414922
- osm-5: (Nematoda Life Stage, in situ reporter) PMID:22683808
- tag-52: (Nematoda Life Stage, in situ reporter) PMID:15338614
- hrpc-1: (adult hermaphrodite Ce, in situ reporter) PMID:22901814
- grl-6: (Nematoda Life Stage, in situ reporter) PMID:15338614
- jhdm-1: (Nematoda Life Stage, in situ reporter) PMID:15338614
- hmg-4: (Nematoda Life Stage, in situ reporter) PMID:17244357
- srz-27: (Nematoda Life Stage, in situ reporter) PMID:15338614
- nlp-5: (Nematoda Life Stage, in situ reporter) PMID:10676452; (Nematoda Life Stage, in situ reporter) PMID:11717458
- bbs-1: (Nematoda Life Stage, in situ reporter) PMID:22683808; (Nematoda Life Stage, in situ reporter) PMID:15338614
- srz-16: (Nematoda Life Stage, in situ reporter) PMID:15338614
- par-1: (Nematoda Life Stage, in situ reporter) PMID:15338614
- grd-16: (Nematoda Life Stage, in situ reporter) PMID:15338614
- C13F10.7: (Nematoda Life Stage, in situ reporter) PMID:15338614
- aagr-3: (Nematoda Life Stage, in situ reporter) PMID:15338614
- asna-1: (Nematoda Life Stage, in situ reporter) PMID:15338614
- dnj-11: (Nematoda Life Stage, in situ reporter) PMID:15338614
- nasp-2: (Nematoda Life Stage, in situ reporter) PMID:15338614
- nca-2: (Nematoda Life Stage, in situ reporter) PMID:15338614
- srab-23: (Nematoda Life Stage, in situ reporter) PMID:29293491; (Nematoda Life Stage, in situ reporter) PMID:15338614
- yju-2: (Nematoda Life Stage, in situ reporter) PMID:15338614
- xbx-5: (Nematoda Life Stage, in situ reporter) PMID:22683808
- prmt-1: (Nematoda Life Stage, in situ reporter) PMID:15338614; (Nematoda Life Stage, in situ reporter) PMID:21611156
- ceh-91: (Nematoda Life Stage, in situ reporter) PMID:17244357; (Nematoda Life Stage, in situ reporter) PMID:15338614
- R53.5: (Nematoda Life Stage, in situ reporter) PMID:15338614
- ZK973.11: (Nematoda Life Stage, in situ reporter) PMID:15338614
- nhr-52: (Nematoda Life Stage, in situ reporter) PMID:17244357
- cah-2 (Putative carbonic anhydrase-like protein 2): (Nematoda Life Stage, in situ reporter) PMID:21435556
- mnr-1: (Nematoda Life Stage, in situ reporter) PMID:24120132; (Nematoda Life Stage, in situ reporter) PMID:15338614
- sod-1: (Nematoda Life Stage, in situ reporter) PMID:28322326
- str-163: (Nematoda Life Stage, expression assay) PMID:19924784; (Nematoda Life Stage, in situ reporter) PMID:15338614
- mir-235: (Nematoda Life Stage, in situ reporter) PMID:18981266
- tceb-3: (Nematoda Life Stage, in situ reporter) PMID:15338614
- crim-1: (Nematoda Life Stage, in situ reporter) PMID:15338614

Structure: head neuron
neuron with its cell body situated in the head, excluding the pharynx.
Identifier: WBbt:0006751
Parent terms: is a neuron; part of head
Child terms with annotated genes: BAGR (85); BAGL (85); AWCR (130); AWCL (130); AWBR (111); AWBL (112); AWAR (92); AWAL (93); AVL (39); AVKR (53); AVKL (52); AVJR (46); AVJL (46); AVHR (40); AVHL (40); AVER (65); AVEL (65); AVDR (62); AVDL (62); AVBR (57); AVBL (57); AVAR (95); AVAL (95); AUAR (54); AUAL (55); ASKR (175); ASKL (177); ASJR (142); ASJL (144); ASIR (262); ASIL (262); ASHR (166); ASHL (167); ASGR (98); ASGL (99); ASER (165); ASEL (167); RIML (58); AQR (69); RIH (42); RID (58); RICR (55); RICL (55); RIBR (46); ALA (58); RIBL (46); AIZR (47); RIAR (47); AIZL (47); RIAL (48); AIYR (125); AIYL (126); AINR (47); AINL (47); AIMR (62); AIML (62); AIBR (50); AIBL (50); AIAR (50); AIAL (50)
